Relations of Saccharomyces cerevisiae FPR2 in curated interaction databases, through Pathway Commons

FPR2 interacts with CMD1 (IntAct) [PMID 21179020]; MLC1 (IntAct) [PMID 21179020]; MOB2 (IntAct) [PMID 21179020]; MPD2 (IntAct/BioGRID) [PMID 16554755]; NAB2 (BioGRID) [PMID 19840948]; NET1 (IntAct) [PMID 21179020]; NMD3 (IntAct) [PMID 16554755]; NPT1 (IntAct) [PMID 16554755]; RPN2 (IntAct) [PMID 16554755]; SDC1 (IntAct) [PMID 21179020]; SEM1 (IntAct) [PMID 16554755]; SKP1 (IntAct) [PMID 16554755]; SSA1 (IntAct) [PMID 19536198]; SSA2 (IntAct/BioGRID) [PMID 19536198, 22940862]; VMA21 (BioGRID) [PMID 22940862].